# taurine:sodium symporter activity

Organism: Drosophila melanogaster
Source: Gene Ontology annotations
Aspect: molecular function
Evidence codes: IBA biological aspect of ancestor; IDA direct assay

Enables the transfer of a solute or solutes from one side of a membrane to the other according to the reaction: taurine(out) + Na+(out) = taurine(in) + Na+(in).

Genes annotated directly (1):
- Eaat2 (Excitatory amino acid transporter 2): enables, IDA PMID:15611131; IBA

Identifier: GO:0005369
Parent terms: is a organic acid:sodium symporter activity; is a taurine transmembrane transporter activity
